Phenotype: Spherocytosis
Organism: Homo sapiens
Source: Human Phenotype Ontology gene annotations
The presence of erythrocytes that are sphere-shaped.
Identifier: HP:0004444
Parent terms: is a Poikilocytosis
Child terms with annotated genes: Microspherocytosis (1)

Genes with this phenotype in their diseases (8):
- ANK1 (ankyrin 1): 8p11.2 deletion syndrome (ORPHA:251066, very frequent); hereditary spherocytosis type 1 (OMIM:182900, 13/14); Hereditary spherocytosis (ORPHA:822, frequent)
- SPTA1 (spectrin alpha, erythrocytic 1): Hereditary spherocytosis (ORPHA:822, frequent); hereditary spherocytosis type 3 (OMIM:270970)
- SLC4A1 (solute carrier family 4 member 1 (Diego blood group)): hereditary spherocytosis type 4 (OMIM:612653, 1/1); Southeast Asian ovalocytosis (ORPHA:98868, occasional); Hereditary spherocytosis (ORPHA:822, frequent)
- SPTB (spectrin beta, erythrocytic): hereditary spherocytosis type 2 (OMIM:616649, 5/5); Hereditary spherocytosis (ORPHA:822, frequent)
- EPB42 (erythrocyte membrane protein band 4.2): hereditary spherocytosis type 5 (OMIM:612690); Hereditary spherocytosis (ORPHA:822, frequent)
- RHAG (Rh associated glycoprotein): Rh deficiency syndrome (ORPHA:71275, frequent)
- RHCE (Rh blood group CcEe antigens): Rh deficiency syndrome (ORPHA:71275, frequent)
- RHD (Rh blood group D antigen): Rh deficiency syndrome (ORPHA:71275, frequent)
